microRNA set: Rheumatoid arthritis
Species: Homo sapiens
Database: miEAA, MNDR precursor

microRNAs (152):
hsa-mir-509-2, hsa-mir-26a-1, hsa-mir-1302-7, hsa-mir-376a-2, hsa-mir-9-1, hsa-mir-101-2, hsa-mir-3179-2, hsa-mir-320c-1, hsa-mir-194-2, hsa-mir-105-1, hsa-mir-34a, hsa-mir-26a-2, hsa-mir-9-2, hsa-mir-514a-3, hsa-mir-196a-1, hsa-mir-512-1, hsa-mir-103a-1, hsa-mir-550a-1, hsa-mir-199a-1, hsa-mir-516a-2, hsa-mir-7-3, hsa-mir-521-2, hsa-mir-19b-1, hsa-mir-16-2, hsa-mir-548d-2,
hsa-mir-135a-2, hsa-mir-3179-1, hsa-mir-1302-8, hsa-mir-196a-2, hsa-mir-378d-1, hsa-mir-516a-1, hsa-mir-513a-1, hsa-mir-320d-1, hsa-mir-1302-4, hsa-mir-550a-3, hsa-mir-22, hsa-mir-92a-2, hsa-mir-550b-1, hsa-mir-203a, hsa-mir-519a-2, hsa-let-7d, hsa-mir-376a-1, hsa-mir-548a-3, hsa-mir-30c-1, hsa-mir-146a, hsa-mir-450a-1, hsa-let-7f-1, hsa-mir-129-1, hsa-mir-24-1, hsa-mir-518a-1,
hsa-mir-329-1, hsa-mir-1302-5, hsa-let-7f-2, hsa-mir-199a-2, hsa-mir-19b-2, hsa-mir-7-1, hsa-mir-320c-2, hsa-mir-550b-2, hsa-mir-1233-1, hsa-mir-181a-1, hsa-mir-138-1, hsa-mir-103b-2, hsa-mir-1302-1, hsa-let-7i, hsa-mir-1233-2, hsa-let-7b, hsa-mir-128-2, hsa-mir-92a-1, hsa-mir-512-2, hsa-mir-1-1, hsa-mir-30c-2, hsa-mir-548a-2, hsa-mir-363, hsa-let-7c, hsa-mir-548a-1,
hsa-mir-9-3, hsa-mir-941-4, hsa-mir-516b-2, hsa-mir-135a-1, hsa-mir-103b-1, hsa-mir-132, hsa-mir-18a, hsa-mir-509-3, hsa-mir-518a-2, hsa-mir-346, hsa-mir-7-2, hsa-let-7a-3, hsa-mir-124-1, hsa-mir-138-2, hsa-mir-223, hsa-mir-29b-1, hsa-mir-378d-2, hsa-mir-3130-1, hsa-mir-320b-1, hsa-mir-155, hsa-mir-1285-2, hsa-mir-329-2, hsa-mir-526a-1, hsa-mir-320b-2, hsa-mir-24-2,
hsa-let-7a-1, hsa-mir-125b-2, hsa-mir-125a, hsa-mir-125b-1, hsa-mir-1302-3, hsa-mir-181b-2, hsa-mir-515-1, hsa-mir-124-2, hsa-mir-124-3, hsa-mir-941-3, hsa-mir-3130-2, hsa-mir-519a-1, hsa-mir-19a, hsa-mir-941-1, hsa-mir-1285-1, hsa-mir-15a, hsa-mir-153-2, hsa-mir-3179-3, hsa-mir-103a-2, hsa-mir-548d-1, hsa-mir-181b-1, hsa-mir-133a-1, hsa-mir-513a-2, hsa-mir-101-1, hsa-mir-509-1,
hsa-mir-515-2, hsa-mir-514a-1, hsa-mir-498, hsa-mir-516b-1, hsa-mir-181a-2, hsa-mir-1302-6, hsa-mir-451a, hsa-mir-550a-2, hsa-mir-1-2, hsa-mir-320d-2, hsa-mir-129-2, hsa-mir-153-1, hsa-mir-450a-2, hsa-let-7a-2, hsa-mir-499a, hsa-mir-194-1, hsa-mir-29b-2, hsa-mir-521-1, hsa-mir-105-2, hsa-mir-1302-2, hsa-mir-514a-2, hsa-mir-218-2, hsa-mir-218-1, hsa-mir-133a-2, hsa-mir-16-1,
hsa-mir-128-1, hsa-mir-526a-2
